SCN4A (Homo sapiens): relations recorded in curated interaction databases

SCN4A interacts with ADGRE5 (BioGRID) [PMID 33961781]; ADGRG6 (BioGRID) [PMID 33961781]; ADGRL1 (BioGRID) [PMID 33961781]; AGPAT4 (BioGRID) [PMID 33961781]; ALG12 (BioGRID) [PMID 33961781]; B4GALT7 (BioGRID) [PMID 33961781]; C2CD4B (BioGRID) [PMID 33961781]; CALM1 (BIND/BioGRID) [PMID 15746172]; CALM2 (BIND/BioGRID) [PMID 15746172]; CALM3 (BIND/BioGRID) [PMID 15746172]; CARM1 (BioGRID) [PMID 33961781]; CHST11 (BioGRID) [PMID 33961781]; CNNM1 (BioGRID) [PMID 33961781]; CSPG5 (BioGRID) [PMID 33961781]; CYB5R1 (BioGRID) [PMID 33961781]; DIPK1A (BioGRID) [PMID 33961781]; DLG1 (HPRD) [PMID 16637659]; DLG2 (HPRD) [PMID 16637659]; DLG3 (HPRD) [PMID 16637659]; DNAJC1 (BioGRID) [PMID 33961781]; DNAJC16 (BioGRID) [PMID 33961781]; DNAJC3 (IntAct/BioGRID) [PMID 30021884]; DNAJC30 (BioGRID) [PMID 33961781]; DPY19L4 (BioGRID) [PMID 33961781]; EMC3 (BioGRID) [PMID 33961781].
SCN4A interacts with EMC4 (BioGRID) [PMID 33961781]; EMC7 (BioGRID) [PMID 33961781]; ENTREP3 (BioGRID) [PMID 33961781]; ERBIN (BioGRID) [PMID 15123239]; ERMP1 (BioGRID) [PMID 33961781]; FAM162A (BioGRID) [PMID 33961781]; FITM2 (BioGRID) [PMID 33961781]; FZD2 (BioGRID) [PMID 33961781]; FZD6 (BioGRID) [PMID 33961781]; FZD8 (BioGRID) [PMID 33961781]; GALNT16 (BioGRID) [PMID 33961781]; GJA1 (BioGRID) [PMID 33961781]; GLRB (BioGRID) [PMID 33961781]; GOLM1 (BioGRID) [PMID 33961781]; GP1BB (BioGRID) [PMID 33961781]; GPAA1 (BioGRID) [PMID 33961781]; GPR89A (BioGRID) [PMID 33961781]; GPR89B (BioGRID) [PMID 33961781]; H1-1 (IntAct/BioGRID) [PMID 30021884]; H1-5 (IntAct/BioGRID) [PMID 30021884]; ICAM4 (BioGRID) [PMID 33961781]; MACO1 (BioGRID) [PMID 33961781]; MFAP3 (BioGRID) [PMID 33961781]; MFSD12 (BioGRID) [PMID 33961781]; MFSD5 (BioGRID) [PMID 33961781].
SCN4A interacts with MGAT5 (BioGRID) [PMID 33961781]; MYORG (BioGRID) [PMID 33961781]; NAT14 (BioGRID) [PMID 33961781]; NEURL4 (IntAct) [PMID 29426014]; NHERF1 (BioGRID) [PMID 9677412]; PARP16 (BioGRID) [PMID 33961781]; PATJ (HPRD) [PMID 16637659]; PIGN (BioGRID) [PMID 33961781]; PIGO (BioGRID) [PMID 33961781]; PIGU (BioGRID) [PMID 33961781]; PIGW (BioGRID) [PMID 33961781]; PLD6 (BioGRID) [PMID 33961781]; POMK (BioGRID) [PMID 33961781]; PPM1L (BioGRID) [PMID 33961781]; PTPN1 (BioGRID) [PMID 33961781]; RPL10A (IntAct/BioGRID) [PMID 30021884]; S1PR5 (BioGRID) [PMID 33961781]; SARAF (BioGRID) [PMID 33961781]; SCN1B (IntAct) [PMID 30190309]; SCN8A (BioGRID) [PMID 33961781]; SEC62 (BioGRID) [PMID 33961781]; SELENOS (BioGRID) [PMID 33961781]; SELENOT (BioGRID) [PMID 33961781]; SIDT2 (BioGRID) [PMID 33961781]; SIN3B (BioGRID) [PMID 33961781].
SCN4A interacts with SLC15A4 (BioGRID) [PMID 33961781]; SLC29A1 (BioGRID) [PMID 33961781]; SLC38A10 (BioGRID) [PMID 33961781]; SLC44A1 (BioGRID) [PMID 33961781]; SLMAP (BioGRID) [PMID 33961781]; SMO (BioGRID) [PMID 33961781]; SNTA1 (BioGRID/HPRD) [PMID 9412493, 15123239]; SNTB1 (HPRD) [PMID 9412493]; SNTB2 (HPRD) [PMID 9412493]; SOAT1 (BioGRID) [PMID 33961781]; SPPL2B (BioGRID) [PMID 33961781]; ST7 (BioGRID) [PMID 33961781]; SYVN1 (BioGRID) [PMID 33961781]; TCP1 (IntAct/BioGRID) [PMID 30021884]; TMEM219 (BioGRID) [PMID 33961781]; TMEM62 (BioGRID) [PMID 33961781]; TMEM63B (BioGRID) [PMID 33961781]; TMPPE (BioGRID) [PMID 33961781]; TPST2 (BioGRID) [PMID 33961781]; TSPAN15 (BioGRID) [PMID 33961781]; TSPAN6 (BioGRID) [PMID 33961781]; UGT8 (BioGRID) [PMID 33961781]; UXS1 (BioGRID) [PMID 33961781]; XIRP1 (BioGRID) [PMID 33961781]; YIPF3 (BioGRID) [PMID 33961781].